# response to TNF agonist (GO:0061481)

Organism: Homo sapiens
Source: miEAA, GO Annotations indirect mature

microRNAs (27):
hsa-let-7a-2-3p, hsa-let-7c-3p, hsa-let-7g-3p, hsa-miR-106b-3p, hsa-miR-1303, hsa-miR-15b-5p, hsa-miR-16-5p, hsa-miR-182-5p, hsa-miR-193b-3p, hsa-miR-196b-3p, hsa-miR-30c-5p, hsa-miR-30e-3p, hsa-miR-324-3p, hsa-miR-331-3p, hsa-miR-4282, hsa-miR-4477a, hsa-miR-4711-3p, hsa-miR-493-5p, hsa-miR-511-5p, hsa-miR-548m, hsa-miR-590-3p, hsa-miR-592, hsa-miR-615-3p, hsa-miR-6758-5p, hsa-miR-6830-3p,
hsa-miR-6844, hsa-miR-6856-5p
